Organism: Drosophila melanogaster
Source: FlyBase phenotype annotations (phenotypic class, or the anatomical structure affected)

Genes whose perturbation gives this phenotype (1):
- C15 (C15): C15<2> PMID:15680373; C15<3> PMID:15680373

Phenotype: empodium
A spine-like process that lies in a medial position on the base of the foot (pretarsus) between the two claws (unguis).
Identifier: FBbt:00004659
Parent terms: is a integumentary process; part of pretarsus
